Organism: Homo sapiens
Source: miEAA, miRWalk GO mature

microRNAs (23):
- hsa-let-7b-5p
- hsa-let-7c-5p
- hsa-let-7e-5p
- hsa-miR-1-3p
- hsa-miR-122-5p
- hsa-miR-124-3p
- hsa-miR-155-5p
- hsa-miR-15b-5p
- hsa-miR-16-5p
- hsa-miR-17-5p
- hsa-miR-186-5p
- hsa-miR-222-3p
- hsa-miR-24-3p
- hsa-miR-25-3p
- hsa-miR-30a-5p
- hsa-miR-30c-5p
- hsa-miR-335-5p
- hsa-miR-34a-5p
- hsa-miR-615-3p
- hsa-miR-7-5p
- hsa-miR-744-5p
- hsa-miR-877-3p
- hsa-miR-9-5p

microRNA set: GO0086005 regulation of ventricular cardiac muscle cell action potential
